microRNA set: type 2 immune response
Species: Homo sapiens
Database: miEAA, miRPathDB GO Biological process mature

microRNAs (2):
hsa-miR-223-3p hsa-miR-503-3p
